# genitalia development

Organism: Homo sapiens
Source: Gene Ontology annotations
Aspect: biological process
Evidence codes: IEA electronic annotation; IEP expression pattern; IGI genetic interaction; IMP mutant phenotype

The process whose specific outcome is the progression of the genitalia over time, from its formation to the mature structure.

Genes annotated directly (9):
- PKD1 (polycystin 1, transient receptor potential channel interacting): involved in, IEP PMID:11891195
- HNF1B (HNF1 homeobox B): involved in, IMP PMID:16801329
- NEUROG1 (neurogenin 1): involved in, IGI with TIFAB, DCANP1 PMID:23419067
- CHD7 (chromodomain helicase DNA binding protein 7): involved in, IMP PMID:15300250; IEA
- TIFAB (TIFA inhibitor): involved in, IGI with DCANP1, NEUROG1 PMID:23419067
- DCANP1 (dendritic cell associated nuclear protein 1): involved in, IGI with TIFAB, NEUROG1 PMID:23419067
- PTPN11 (protein tyrosine phosphatase non-receptor type 11): involved in, IMP PMID:12058348
- WNT5A (Wnt family member 5A): involved in, IMP PMID:19918918
- FOXF2 (forkhead box F2): involved in, IMP PMID:19276632

Further genes annotated to more specific terms (14):
HSD17B3, LHCGR, LHX1, LRP2, NIPBL, NPR2, RBP4, SHH, SRD5A1, SRD5A2, STRA6, TACR3, TBX3, WT1

Identifier: GO:0048806
Synonyms: genital development
Parent terms: is a animal organ development; is a reproductive structure development; part of sex differentiation
Child terms with annotated genes: male genitalia development (7); female genitalia development (9); genitalia morphogenesis (6)
